mmu-miR-6959-3p
Mus musculus, DIANA-TarBase v9

Targets supported by HITS-CLIP (3):
Kpnb1, Bach2, Tln1
